# oligopeptide export from mitochondrion

Organism: Drosophila melanogaster
Source: Gene Ontology annotations
Aspect: biological process
Evidence codes: ISS sequence or structural similarity

The process in which an oligopeptide is transported out of the mitochondrial matrix. Oligopeptides are molecules that contain a small number (2 to 20) of amino-acid residues connected by peptide linkages.

Genes annotated directly (1):
- CG3156 (uncharacterized protein): involved in, ISS

Identifier: GO:0090374
Parent terms: is a oligopeptide transmembrane transport
